Set: 17823238-Table2
Species: Homo sapiens
Database: Harmonizome dataset GeneSigDB Published Gene Signatures
Study: PMID:17823238
Link: http://genesigdb.org/genesigdb/signaturedetail.jsp?signatureId=17823238-Table2
Set type: PubMedID
Association: gene-PubMedID associations by PubMedID of publication reporting gene signature
Measurement: association by data aggregation

Genes (21):
- ACVR2B (activin A receptor type 2B)
- ADRA2C (adrenoceptor alpha 2C)
- BMPR1A (bone morphogenetic protein receptor type 1A)
- CRLF3 (cytokine receptor like factor 3)
- ERBB3 (erb-b2 receptor tyrosine kinase 3)
- FGFR4 (fibroblast growth factor receptor 4)
- FLT4 (fms related receptor tyrosine kinase 4)
- FZD5 (frizzled class receptor 5)
- GABBR1 (gamma-aminobutyric acid type B receptor subunit 1)
- GABRB3 (gamma-aminobutyric acid type A receptor subunit beta3)
- GPRC5B (G protein-coupled receptor class C group 5 member B)
- GRIN1 (glutamate ionotropic receptor NMDA type subunit 1)
- HTR3A (5-hydroxytryptamine receptor 3A)
- IL17RB (interleukin 17 receptor B)
- KISS1R (KISS1 receptor)
- NOTCH1 (notch receptor 1)
- PDGFRL (platelet derived growth factor receptor like)
- PTPRZ1 (protein tyrosine phosphatase receptor type Z1)
- RARG (retinoic acid receptor gamma)
- ROR1 (ROR family WNT receptor 1)
- TNFRSF8 (TNF receptor superfamily member 8)
